Organism: Homo sapiens
Source: Enrichr library PFOCR Pathways 2023
Set type: genes read from a pathway figure of a published paper
Resource: https://pfocr.wikipathways.org/

Genes (15):
BAD, BCR, CD19, CDC37, GAB2, IRS1, MDM2, MTOR, PTEN, RBL2, RHEB, RXRA, SP2, SYK, TSC2

Gene set: PMC6844227 F14
Study: PMC6844227
